Hyperacusis
Rattus norvegicus, Rat Genome Database disease ontology annotations

An abnormally disproportionate increase in the sensation of loudness in response to auditory stimuli of normal volume. COCHLEAR DISEASES; VESTIBULOCOCHLEAR NERVE DISEASES; FACIAL NERVE DISEASES; STAPES SURGERY; and other disorders may be associated with this condition.

Identifier: DOID:9003539
Synonyms: Auditory Hyperesthesia; Auditory Hyperesthesias; Hyperacuses; Hyperacusia; Hyperacusias; Loudness Perception Disturbance
Parent terms: is a Hearing Disorders
Evidence codes: ISO sequence orthology

Genes annotated directly (95):
- Btd (biotinidase): ISO from ClinVar PMID:10206677
- Fat1 (FAT atypical cadherin 1): ISO from ClinVar PMID:28492532
- Zswim6 (zinc finger, SWIM-type containing 6): ISO from ClinVar PMID:28492532
- Mrpl3 (mitochondrial ribosomal protein L3): ISO from ClinVar PMID:28492532
- Hcn4 (hyperpolarization activated cyclic nucleotide-gated potassium channel 4): ISO from ClinVar PMID:25741868
- Tbx1 (T-box transcription factor 1): ISO from ClinVar PMID:28492532
- Dctn1 (dynactin subunit 1): ISO from ClinVar PMID:28492532
- Neb (nebulin): ISO from ClinVar PMID:25205138
- Dsp (desmoplakin): ISO from ClinVar PMID:25741868
- Cftr (CF transmembrane conductance regulator): ISO from ClinVar PMID:11186891
- Col3a1 (collagen type III alpha 1 chain): ISO from ClinVar PMID:20301667
- Alms1 (ALMS1, centrosome and basal body associated protein): ISO from ClinVar PMID:28492532
- Slc2a10 (solute carrier family 2 member 10): ISO from ClinVar PMID:17935213
- Kit (KIT proto-oncogene receptor tyrosine kinase): ISO from ClinVar PMID:25741868
- Col1a1 (collagen type I alpha 1 chain): ISO from ClinVar PMID:16786509
- Col11a2 (collagen type XI alpha 2 chain): ISO from ClinVar PMID:15922184
- Cr2 (complement C3d receptor 2): ISO from ClinVar PMID:28492532
- Chrnb2 (cholinergic receptor nicotinic beta 2 subunit): ISO from ClinVar PMID:26467025
- Runx1 (RUNX family transcription factor 1): ISO from ClinVar PMID:23753029
- Csgalnact1 (chondroitin sulfate N-acetylgalactosaminyltransferase 1): ISO from ClinVar PMID:28492532
- Gfer (growth factor, augmenter of liver regeneration): ISO from ClinVar PMID:25741868
- Stra6 (signaling receptor and transporter of retinol STRA6): ISO from ClinVar PMID:19839040
- Col2a1 (collagen type II alpha 1 chain): ISO from ClinVar PMID:17078022
- Aldh18a1 (aldehyde dehydrogenase 18 family, member A1): ISO from ClinVar PMID:28492532
- Nsd1 (nuclear receptor binding SET domain protein 1): ISO from ClinVar PMID:15942875
- Lzts1 (leucine zipper tumor suppressor 1): ISO from ClinVar PMID:28492532
- Atrx (ATRX, chromatin remodeler): ISO from ClinVar PMID:25741868
- Slc2a1 (solute carrier family 2 member 1): ISO from ClinVar PMID:25741868
- Opa3 (outer mitochondrial membrane lipid metabolism regulator OPA3): ISO from ClinVar PMID:25741868
- Ltbp2 (latent transforming growth factor beta binding protein 2): ISO from ClinVar PMID:28492532
- Atp7b (ATPase copper transporting beta): ISO from ClinVar PMID:18373411
- Adamts2 (ADAM metallopeptidase with thrombospondin type 1 motif, 2): ISO from ClinVar PMID:28492532
- Cps1 (carbamoyl-phosphate synthase 1): ISO from ClinVar PMID:21120950
- Yars2 (tyrosyl-tRNA synthetase 2): ISO from ClinVar PMID:25741868
- Flna (filamin A): ISO from ClinVar PMID:25741868
- Col12a1 (collagen type XII alpha 1 chain): ISO from ClinVar PMID:25741868
- Ears2 (glutamyl-tRNA synthetase 2, mitochondrial): ISO from ClinVar PMID:22492562
- Pogz (pogo transposable element derived with ZNF domain): ISO from ClinVar PMID:25741868
- Dmd (dystrophin): ISO from ClinVar PMID:25741868
- Sacs (sacsin molecular chaperone): ISO from ClinVar PMID:19779133
- Emc1 (ER membrane protein complex subunit 1): ISO from ClinVar PMID:25741868
- Lig4 (DNA ligase 4): ISO from ClinVar PMID:28492532
- Cacna1h (calcium voltage-gated channel subunit alpha1 H): ISO from ClinVar PMID:15048902
- Nadk2 (NAD kinase 2, mitochondrial): ISO from ClinVar PMID:28492532
- Polg (DNA polymerase gamma, catalytic subunit): ISO from ClinVar PMID:28492532
- Syne2 (spectrin repeat containing nuclear envelope protein 2): ISO from ClinVar PMID:28492532
- Diaph1 (diaphanous-related formin 1): ISO from ClinVar PMID:28492532
- Lrsam1 (leucine rich repeat and sterile alpha motif containing 1): ISO from ClinVar PMID:25741868
- Chd5 (chromodomain helicase DNA binding protein 5): ISO from ClinVar PMID:25741868
- Pole (DNA polymerase epsilon, catalytic subunit): ISO from ClinVar PMID:28492532
- Smad3 (SMAD family member 3): ISO from ClinVar PMID:25741868
- Abcb4 (ATP binding cassette subfamily B member 4): ISO from ClinVar PMID:17726488
- Atp1a3 (ATPase Na+/K+ transporting subunit alpha 3): ISO from ClinVar PMID:25741868
- Hexa (hexosaminidase subunit alpha): ISO from ClinVar PMID:23852624
- Col1a2 (collagen type I alpha 2 chain): ISO from ClinVar PMID:12362985
- Cars2 (cysteinyl-tRNA synthetase 2, mitochondrial): ISO from ClinVar PMID:28492532
- Pcnt (pericentrin): ISO from ClinVar PMID:28492532
- Col5a1 (collagen type V alpha 1 chain): ISO from ClinVar PMID:28492532
- Chat (choline O-acetyltransferase): ISO from ClinVar PMID:28492532
- Ryr1 (ryanodine receptor 1): ISO from ClinVar PMID:25741868
- Brca2 (BRCA2, DNA repair associated): ISO from ClinVar PMID:10882858
- Pccb (propionyl-CoA carboxylase subunit beta): ISO from ClinVar PMID:28492532
- Kdm5b (lysine demethylase 5B): ISO from ClinVar PMID:28492532
- Coasy (Coenzyme A synthase): ISO from ClinVar PMID:25741868
- Mcph1 (microcephalin 1): ISO from ClinVar PMID:28492532
- Mlh1 (mutL homolog 1): ISO from ClinVar PMID:25741868
- Tnfrsf13b (TNF receptor superfamily member 13B): ISO from ClinVar PMID:16007086
- Slc39a13 (solute carrier family 39 member 13): ISO from ClinVar PMID:28492532
- Ret (ret proto-oncogene): ISO from ClinVar PMID:25741868
- Kcnt1 (potassium sodium-activated channel subfamily T member 1): ISO from ClinVar PMID:25741868
- Fbn2 (fibrillin 2): ISO from ClinVar PMID:24033266
- Eln (elastin): ISO from ClinVar PMID:10942104
- Card11 (caspase recruitment domain family, member 11): ISO from ClinVar PMID:28492532
- Map2k2 (mitogen activated protein kinase kinase 2): ISO from ClinVar PMID:16439621
- Tlk2 (tousled-like kinase 2): ISO from ClinVar PMID:28492532
- Myo7a (myosin VIIA): ISO from ClinVar PMID:18181211
- Acadm (acyl-CoA dehydrogenase medium chain): ISO from ClinVar PMID:11346377
- Tnxb (tenascin XB): ISO from ClinVar PMID:25741868
- mt-Atp6 (ATP synthase 6, mitochondrial): ISO from ClinVar PMID:25741868
- Atp2a1 (ATPase sarcoplasmic/endoplasmic reticulum Ca2+ transporting 1): ISO from ClinVar PMID:28492532
- Braf (B-Raf proto-oncogene, serine/threonine kinase): ISO from ClinVar PMID:17704260
- Dock8 (dedicator of cytokinesis 8): ISO from ClinVar PMID:28492532
- Mpi (mannose phosphate isomerase): ISO from ClinVar PMID:28492532
- Scn5a (sodium voltage-gated channel alpha subunit 5): ISO from ClinVar PMID:12106943
- Spg11 (SPG11 vesicle trafficking associated, spatacsin): ISO from ClinVar PMID:18079167
- Mrtfa (myocardin related transcription factor A): ISO from ClinVar PMID:28492532
- Slc6a8 (solute carrier family 6 member 8): ISO from ClinVar PMID:25741868
- Kdm5c (lysine demethylase 5C): ISO from ClinVar PMID:28492532
- Tmc1 (transmembrane channel-like 1): ISO from ClinVar PMID:24033266
- Faslg (Fas ligand): ISO from ClinVar PMID:28492532
- Chek2 (checkpoint kinase 2): ISO from ClinVar PMID:10617473
- Cep152 (centrosomal protein 152): ISO from ClinVar PMID:18414213
- Cdk5rap2 (CDK5 regulatory subunit associated protein 2): ISO from ClinVar PMID:27391121
- Bicd2 (BICD cargo adaptor 2): ISO from ClinVar PMID:28492532
- Morc2 (MORC family CW-type zinc finger 2): ISO from ClinVar PMID:25741868

Genes annotated directly: ISO from ClinVar (25):
- Ago2 (argonaute RISC catalytic component 2)
- Ank2 (ankyrin 2)
- Ash1l (ASH1 like histone lysine methyltransferase)
- Atp2b1 (ATPase plasma membrane Ca2+ transporting 1)
- Chd2 (chromodomain helicase DNA binding protein 2)
- Chd8 (chromodomain helicase DNA binding protein 8)
- Cryaa (crystallin, alpha A)
- Dhx29 (DExH-box helicase 29)
- Dync1h1 (dynein cytoplasmic 1 heavy chain 1)
- Hnrnpu (heterogeneous nuclear ribonucleoprotein U)
- Hspb1 (heat shock protein family B (small) member 1)
- Lrp5 (LDL receptor related protein 5)
- Ltbp4 (latent transforming growth factor beta binding protein 4)
- mt-Nd4 (NADH dehydrogenase 4, mitochondrial)
- Nfib (nuclear factor I/B)
- Nprl3 (NPR3-like, GATOR1 complex subunit)
- Pnpla3 (patatin like domain 3, 1-acylglycerol-3-phosphate O-acyltransferase)
- Ppp2r2b (protein phosphatase 2, regulatory subunit B, beta)
- Scaf1 (SR-related CTD-associated factor 1)
- Scn8a (sodium voltage-gated channel alpha subunit 8)
- Shank2 (SH3 and multiple ankyrin repeat domains 2)
- Sms (spermine synthase)
- Son (SON DNA and RNA binding protein)
- Tfg (trafficking from ER to golgi regulator)
- Zfp469 (zinc finger protein 469)
